Organism: Mus musculus
Source: Alliance of Genome Resources disease annotations
Evidence codes: IEA electronic annotation

Associated genes (1):
- Fancm (Fanconi anemia, complementation group M): implicated via orthology, IEA based on FANCM (Hsa)

Disease: spermatogenic failure 28
A spermatogenic failure characterized by nonobstructive azoospermia and a Sertoli cell-only phenotype in testes that has material basis in homozygous or compound heterozygous mutation in the FANCM gene on chromosome 14q21.2.
Identifier: DOID:0111916
Synonyms: SPGF28
Parent terms: is a autosomal recessive disease; is a spermatogenic failure
